# Neutrophil, Skin

Organism: Mus musculus
Source: CellMarker 2.0
Tissue: Skin
Condition: normal

Marker genes (8):
- H2-Eb1 (histocompatibility 2, class II antigen E beta): experiment (PMID 32929361)
- Lilrb4a (leukocyte immunoglobulin-like receptor, subfamily B, member 4A): experiment (PMID 34108685)
- Ccl3 (C-C motif chemokine ligand 3): experiment (PMID 34108685)
- Lyz2 (lysozyme 2): experiment (PMID 34108685)
- Ly6g (lymphocyte antigen 6 family member G): experiment (PMID 35210411)
- Coro1a (coronin, actin binding protein 1A): experiment (PMID 34108685)
- H2-Aa (histocompatibility 2, class II antigen A, alpha): experiment (PMID 32929361)
- Fcer1g (Fc receptor, IgE, high affinity I, gamma polypeptide): experiment (PMID 34108685)

Cell Ontology: CL:0000775
Papers: Propranolol Is an Effective Topical and Systemic Treatment Option for Experimental Epidermolysis Bullosa Acquisita. The Journal of investigative dermatology 2020 (PMID 32450072) | Single-cell RNA-Seq reveals the transcriptional landscape and heterogeneity of skin macrophages in Vsir -/- murine psoriasis. Theranostics 2020 (PMID 32929361) | Tracing the origin of hair follicle stem cells. Nature 2021 (PMID 34108685) | Single-cell analysis of skin immune cells reveals an Angptl4-ifi20b axis that regulates monocyte differentiation during wound healing. Cell death & disease 2022 (PMID 35210411)
